Transcription factor: SCX (scleraxis bHLH transcription factor)
Species: Homo sapiens
Database: ChEA3 tissue library, innate immunity
Content: genes co-expressed with the factor in samples of this tissue

Co-expressed genes (300):
NENF, MCRIP2, FAM50A, HRAS, ZNF579, RHBDD3, ELMO3, GADD45GIP1, DNASE1L2, RP4-583P15.15, ARFGAP1, MZT2B, POLR2L, STARD10, TMEM79, TSSC4, RP11-710M11.1, TFPT, CTD-2192J16.22, CFD, DPP7, TMEM265, AP5Z1, MAP2K2, SERTAD1,
MMACHC, UBE2J2, WASH3P, MOB2, TMUB1, CTU1, NKX6-2, FAAP20, GTF2IRD1P1, MCRIP1, ZFPM1, USE1, LAGE3, RP13-512J5.1, XAB2, RNASEK-C17orf49, SDHAF2, CDC34, DAPK3, CYBA, FKBP2, RP11-435I10.4, AC110615.1, NDUFB11, SNF8,
MRNIP, ZGLP1, ANKDD1A, EDF1, PPAN, NDUFA13, SPATA2L, SIRT6, AURKAIP1, IFI27L2, TEN1-CDK3, MBD3, BRMS1, EVA1B, PPP4C, DNLZ, NDUFA11, HOMER3, PQBP1, PMFBP1, CCDC152, S100A4, STX4, B3GALT6, EMP3,
RP11-178C3.1, TMEM200B, SCNN1D, LIN37, TPGS1, ZSCAN5DP, MRPL23, NFKBIB, GFER, AP003419.11, FXYD5, NANOS3, METRNL, MRPL41, NDUFS6, JOSD2, RP11-134F2.8, CLEC11A, MRPL54, RBM42, ADRM1, C1orf50, PHKG1, RRP1, E4F1,
NSUN5P2, CIAO2B, PSMC1, CFAP410, DOHH, CCDC124, INAFM1, HSD17B14, CST6, LENG1, KCNK7, NICOL1, TPRA1, FBXL15, C1QTNF12, RPL3P4, ALYREF, BCL7C, CTA-963H5.5, TECRP1, AC006011.4, OSGIN1, COX6B1, EEF1D, NUDT14,
GPATCH3, RP11-315D16.2, SLC66A2, CCDC12, PHPT1, WASH6P, ATOX1, C1QA, MROH1, MRPL20, SLX9, MPDU1, OR2AT1P, SAP30BP, RP11-434D12.1, GS1-393G12.13, MMP24OS, WASHC1, NPFF, EGLN2, FO538757.1, VPS18, B3GAT3, CST3, TMEM222,
MFSD6L, ELOB, GSTO1, STUB1, CLTB, SGTA, CEMP1, DUSP23, RILP, CISD3, CRYGS, TREH, EXOSC4, TUSC2, MRPL28, UBA52, SERF2, CLEC3B, PTCHD3P1, BUD31, ATG4D, TRPC2, SLC5A2, ASPSCR1, BLOC1S1,
CTD-2510F5.6, CORT, COPS9, ZGPAT, ZNF593, AP2S1, NPC2, CHMP6, TEN1, PET100, ZNF580, RNASE1, SEM1, TRMU, LTC4S, ROMO1, BMP8A, SWI5, TREX2, AKAP8L, RP9, THAP3, TNFRSF18, GAMT, UBXN11,
ZNF428, C11orf68, MNMIP1, FOXH1, CCM2, PDRG1, BAX, EIF4EBP3, MSRB2, PSCA, CTC-260F20.3, IDUA, TCAP, RP11-793H13.10, TNNC2, CNTD1, ATAD3B, ILKAP, SPNS1, CLVS1, MRPL52, RP11-81A22.5, HGS, MRGBP, A1BG,
LMAN2, MVD, ZNF784, AAMDC, TM2D2, CPTP, PTDSS2, LAMTOR4, DVL1, MYL5, S100A6, RNF175, MTCP1, RPS9, EIF2B4, HDAC11, SURF2, ATP5F1E, ATP5F1D, NOXA1, HCST, CHMP4B, TACO1, COA8, TOM1,
ARL6IP4, PPP2R2D, SURF1, IGFLR1, RNASET2, LENG9, TMEM115, CH507-9B2.9, YJU2, PES1, RFXANK, SAMD11, CENPB, POLR2J, SSNA1, SELENOO, CHMP2A, DDRGK1, FASTK, LAMTOR2, GNPTG, ATP5ME, SCAND1, NFKBIL1, ECI1,
RENBP, CD2BP2, MRPS2, AP000347.4, SPHK1, CAPN10, ADAP1, TRAPPC6A, RPL36AL, SETD6, PBDC1, NFKBIE, VPS4A, TMEM255B, SMARCE1P6, SAT2, CCDC137, MICOS10, COPRS, BGLAP, SLC66A1, RPL7P18, NOC4L, TRAPPC1, SLC2A8
